Organism: Dictyostelium discoideum
Source: Gene Ontology annotations
Aspect: biological process
Evidence codes: IBA biological aspect of ancestor; IEA electronic annotation; ISS sequence or structural similarity

Genes annotated directly (10):
- cnrP (importin 9): acts upstream of or within, ISS | involved in, IBA
- nup62 (nuclear pore protein): acts upstream of or within, ISS | involved in, IBA
- nutf2 (nuclear transport factor 2): acts upstream of or within, ISS | involved in, IEA
- DDB_G0283745 (armadillo-like helical domain-containing protein): involved in, IBA; IEA
- DDB_G0291650 (importin subunit beta-3): involved in, IEA; IBA
- accA (acetyl-CoA carboxylase): acts upstream of or within, ISS
- ipo13A (importin 13): involved in, IBA; IEA
- ipo4 (importin 4): involved in, IEA; IBA
- tnpo (hypothetical protein): acts upstream of or within, ISS | involved in, IEA; IBA
- ranB (GTP-binding nuclear protein Ran): involved in, IBA; IEA

Genes annotated directly: involved in, IBA (19):
DDB_G0268790 DDB_G0269502 DDB_G0269860 DDB_G0272200 DDB_G0272294 DDB_G0274915 DDB_G0276413 DDB_G0279039 DDB_G0279693 DDB_G0281747 ipo13B nup107 nup133 nup155 nup85 nup93 nup98 ranA sec13

Genes annotated directly: involved in, IEA (4):
DDB_G0272318, DDB_G0273149, DDB_G0273595, DDB_G0288073

Further genes annotated to more specific terms (6):
DDB_G0268246, DDB_G0276109, DDB_G0277993, DDB_G0278973, DDB_G0279045, nup54

GO term: protein import into nucleus
The directed movement of a protein from the cytoplasm to the nucleus.
Identifier: GO:0006606
Synonyms: establishment of protein localization to nucleus; protein import into cell nucleus; protein nucleus import; protein transport from cytoplasm to nucleus
Parent terms: is a intracellular protein transport; is a protein localization to nucleus; is a import into nucleus; is a establishment of protein localization to organelle
Child terms with annotated genes: NLS-bearing protein import into nucleus (9)
